# HTLV-1-associated myelopathy/tropical spastic paraparesis

Organism: Caenorhabditis elegans
Source: Alliance of Genome Resources disease annotations
Evidence codes: IEA electronic annotation

A viral infectious disease that results in inflammation located in spinal cord, has material basis in human T-cell leukemia virus type 1 (Deltaretrovirus priTlym1), which is transmitted by sexual contact, and transmitted by breast feeding. The infection has symptom spastic weakness of both legs, has symptom muscle stiffness, has symptom sensory disturbance, and has symptom spasms.

Associated genes (4):
- clec-224 (C-type lectin domain-containing protein): implicated via orthology, IEA based on KLRK1 (Hsa)
- hrpa-1 (Heterogeneous nuclear ribonucleoprotein A1): implicated via orthology, IEA based on HNRNPA1 (Hsa)
- zmp-5 (Peptidase metallopeptidase domain-containing protein): marker via orthology, IEA based on MMP2 (Hsa)
- zag-1 (Zinc finger E-box-binding homeobox protein zag-1): implicated via orthology, IEA based on Zeb1 (Mmu)

Identifier: DOID:321
Synonyms: familial spastic paraparesis, HTLV-1-associated; HAM; HAM/TSP; HTLV-1-associated myelopathy; HTLV-1-associated myelopathy/tropical spastic paraparesis; HTLV-associated myelopathy
Parent terms: is a myelitis; is a Spastic Paraparesis; is a HTLV-I Infections
